Therapeutic Target Database, successful target

Drugs by highest clinical status
Approved: Necitumumab (modulator); HEGF (activator); Erlotinib (inhibitor); Gefitinib (inhibitor); Panitumumab (suppressor); Cetuximab; BIBW 2992 (inhibitor); Nitroglycerin (activator); Epidermal growth factor (modulator); Osimertinib; NERATINIB MALEATE (antagonist); Amivantamab; SKI-758 (inhibitor); Dacomitinib (antagonist); Lapatinib (inhibitor); Merimepodib (inhibitor); Vandetanib (inhibitor); Sorafenib (inhibitor)
Registered: Icotinib hydrochloride (antagonist)
Phase 3: Rindopepimut (modulator); SYM-004; DE-766 (modulator); EGF816 (inhibitor); CO-1686 (modulator); Zalutumumab; Almonertinib; ASP1929; A140; Bevacizumab + Erlotinib (inhibitor); HKI-272 (inhibitor)
Phase 2/3: Indium-111; Varlitinib (modulator)
Phase 2: ASP8273 (inhibitor); ABT-414; Depatuxizumab (antagonist); Matuzumab; HER1-VSSP vaccine; RM-1929 (antagonist); CetuGEX; ABX-EGF; Pelitinib (modulator); HM-78136B (inhibitor); Pazopanib + Tyverb/Tykerb (inhibitor); MEHD-7945A (modulator); TT-100 (inhibitor); BMS-599626 (inhibitor); Tarloxotinib; VATALANIB (inhibitor); BMS-690514 (inhibitor); CI-1033 (inhibitor)
Phase 1/2: CART-EGFR (car-t-cell-therapy); SN-32793 (inhibitor); EGFR CART (car-t-cell-therapy); EMD 55900; TAK-186; ZN-e4; EMB-01; Sym015 (antagonist); BDTX-189; AFM24; Sym013 (antagonist)
Phase 1b: S-222611 (inhibitor)
Phase 1: SYN004 (inhibitor); BIBX-1382 (antagonist); IMGN289 (inhibitor); AST-1306 (modulator); AMG 595 (modulator); HER-2/HER-1 vaccine; EGFR806-specific CAR T cell (car-t-cell-therapy); PF-05230907 (inhibitor); MR1-1 (modulator); Anti-EGFR CAR T (car-t-cell-therapy); AP32788 (inhibitor); CLN-081; LY3164530 (modulator); MM-151 (antagonist); Cipatinib (modulator); Anti-HER3/EGFR DAF (modulator); BCA101; CUDC-101 (modulator); SI-B001; CX-904; AZD9592; D2C7; MCLA-158; JNJ-26483327 (inhibitor)
Patented: Pyrrolo[2,3-d]pyrimidine derivative 24 (inhibitor)
Discontinued in Phase 2: PKI166 (modulator); RG7160 (modulator)
Discontinued in Phase 1: PD-153035 (modulator); AZD4769 (inhibitor); TAK165 (inhibitor)
Preclinical: 111In-hEGF (modulator); EGFR/IGFR tandem adnectin (inhibitor)
Terminated: Heparin-EGF-like factor (modulator); CGP-52411 (inhibitor); CGP-53353 (inhibitor); AZD-9935 (antagonist)
Investigative: N4-(3-chlorophenyl)quinazoline-4,6-diamine (inhibitor); 2-benzoyl-3-(3,4-dihydroxyphenyl)acrylonitrile (inhibitor); 6,7-dimethoxy-4-(3-phenoxyprop-1-ynyl)quinazoline (inhibitor); 2-cyano-3-(3,4-dihydroxyphenyl)acrylamide (inhibitor); HM-61713B (inhibitor); Benzyl-quinazolin-4-yl-amine (inhibitor); 6,7-diethoxy-4-styrylquinazoline (inhibitor); AFM-21; PD182905 (inhibitor); AG 112 (inhibitor); 2-(4,5-Dihydroxy-indan-1-ylidene)-malononitrile (inhibitor); (3-Bromo-phenyl)-quinazolin-4-yl-amine (inhibitor); PD-158780 (inhibitor); EGFR inhibitor (inhibitor); 6,7-diethoxy-4-(4-phenylbut-1-enyl)quinazoline (inhibitor); LA22-radioimmunoconjugates (modulator); 5-acrylamido-N-(3-bromophenyl)-2-hydroxybenzamide (inhibitor); ICR 62; Bmab-200; HTS-00213 (inhibitor); 6,7-diethoxy-4-(5-phenylpent-1-enyl)quinazoline (inhibitor); N*4*-Benzyl-pyrido[4,3-d]pyrimidine-4,7-diamine (inhibitor); Epitinib (inhibitor); OSI-75 (inhibitor); (E)-5-(4-Hydroxybenzylidene)-1-phenethylhydantoin (inhibitor); HTS-02876 (inhibitor); 2-(5,6-Dihydroxy-indan-1-ylidene)-malononitrile (inhibitor); PMID8568816C56 (inhibitor); MT-062 (inhibitor); Anti-EGFR mab; RG-50810 (inhibitor); IPS-01003 (antagonist); RM-6427 (inhibitor); N*4*-(3-Bromo-phenyl)-quinazoline-4,6,7-triamine (inhibitor); 3-Pyridin-4-yl-quinoline-6,7-diol (inhibitor); AGT-2000 (modulator); 3-(3-Chloro-phenyl)-5,7-dihydroxy-chromen-4-one (inhibitor); ON-128 (inhibitor); FHT-2107; GI-3000; 6,7-dimethoxy-N-m-tolylquinazolin-4-amine (inhibitor); 5,6-Bis-p-tolylamino-isoindole-1,3-dione (inhibitor); HTS-05058 (inhibitor); N-(4-m-Tolylamino-quinazolin-7-yl)-acrylamide (inhibitor); 4-(4-(2-nitrovinyl)phenoxysulfonyl)benzoic acid (inhibitor); Benzo[g]quinazolin-4-yl-(3-bromo-phenyl)-amine (inhibitor); ARX-AHD; TGF alpha (modulator); AG 9 (inhibitor); N*4*-(3-Bromo-phenyl)-quinazoline-4,6-diamine (inhibitor); 4-(5-Bromoindole-3-yl)-6,7-dimethoxyquinazoline (inhibitor); Theliatinib (inhibitor); 4-(3-Bromo-phenylamino)-quinazoline-6,7-diol (inhibitor); 6,7-dimethoxy-4-(4-phenylbut-1-ynyl)quinazoline (inhibitor); 4-(2-nitroprop-1-enyl)benzene-1,2-diol (inhibitor); EDP-13 (antagonist); N*4*-(3-Bromo-phenyl)-quinazoline-4,7-diamine (inhibitor); (S)-benzyl 4-chloro-3-oxobutan-2-ylcarbamate (inhibitor); 4-(2-nitrovinyl)benzene-1,2-diol (inhibitor); AG-538 (inhibitor)
Investigative: WZ-3146 (inhibitor); 2-methoxy-4-(2-nitrovinyl)phenol (inhibitor); MG-111 (modulator); 6,7-dimethoxy-4-(2-phenylethynyl)quinazoline (inhibitor); Anti-EGFR humanized mabs; 4-biphenyl-2-ylethynyl-6,7-dimethoxy-quinazoline (inhibitor); AL-6802 (modulator); BPIQ-I (inhibitor); mabionHER2; 4-(2-nitrovinyl)phenol (inhibitor); 4-acrylamido-N-(3-bromophenyl)-2-hydroxybenzamide (inhibitor); MDP-01 (inhibitor); N4-(3-methylphenyl)-4,6-quinazolinediamine (inhibitor); RX-1792 (antagonist); (3-Bromo-phenyl)-(5-nitro-quinazolin-4-yl)-amine (inhibitor); NRC-2694 (inhibitor); Cochliobolic acid (inhibitor); PD-168393 (inhibitor); N-(4-m-Tolylamino-quinazolin-6-yl)-acrylamide (inhibitor); 4-(3-Bromo-phenoxy)-6,7-dimethoxy-quinazoline (inhibitor); 4-(3-Bromo-phenoxy)-6,7-dimethoxy-quinoline (inhibitor); YH013; LAVENDUSTIN A (inhibitor); PF 5208766 (modulator); 6-chloro-N-(3-chlorophenyl)quinazolin-4-amine (inhibitor); N-(4-(phenylamino)quinazolin-6-yl)acrylamide (inhibitor); AG-213 (inhibitor); SYM-011 (modulator); 10-hydroxy-18-methoxybetaenone (inhibitor); 4557W (inhibitor); Tyrphostin ag-1478 (inhibitor); CL-387785 (inhibitor); HDS-029 (inhibitor); WHI-P154 (inhibitor); PMID24915291C38 (inhibitor); HKI-9924129 (inhibitor); PD-0173956 (inhibitor); PD-0166326 (inhibitor); PP121 (inhibitor); 3-(indole-3-yl)-4-phenyl-1H-pyrrole-2,5-dione (inhibitor); Ro-4396686 (inhibitor); 3,4-di-(4-methoxyphenyl)-1H-pyrrole-2,5-dione (inhibitor); 3,4-diphenyl-1H-pyrrole-2,5-dione (inhibitor); 3-(4-methoxyphenyl)-4-phenyl-1H-pyrrole-2,5-dione (inhibitor)

Function: Receptor tyrosine kinase binding ligands of the EGF family and activating several signaling cascades to convert extracellular cues into appropriate cellular responses. Known ligands include EGF, TGFA/TGF-alpha, AREG, epigen/EPGN, BTC/betacellulin, epiregulin/EREG and HBEGF/heparin-binding EGF. Ligand binding triggers receptor homo- and/or heterodimerization and autophosphorylation on key cytoplasmic residues. The phosphorylated receptor recruits adapter proteins like GRB2 which in turn activates complex downstream signaling cascades. Activates at least 4 major downstream signaling cascades including the RAS-RAF-MEK-ERK, PI3 kinase-AKT, PLCgamma-PKC and STATs modules. May also activate the NF-kappa-B signaling cascade. Also directly phosphorylates other proteins like RGS16, activating its GTPase activity and probably coupling the EGF receptor signaling to the G protein-coupled receptor signaling. Also phosphorylates MUC1 and increases its interaction with SRC and CTNNB1/beta-catenin. Plays a role in enhancing learning and memory performance (By similarity).
EC number: EC 2.7.10.1
Class: Kinase
Synonyms: Receptor tyrosine-protein kinase erbB-1; Proto-oncogene c-ErbB-1; HER1; ERBB1; ERBB
Gene: EGFR
Target: Epidermal growth factor receptor (EGFR)
